# ALLOXAZINE

Organism: Homo sapiens
Source: Probes & Drugs

Targets (12):
- ACHE (acetylcholinesterase (Yt blood group)): biochemical pActivity 4.19
- ADORA1 (adenosine A1 receptor): biochemical pActivity 5.28
- ADORA2A (adenosine A2a receptor): biochemical pActivity 5.57; cellular pActivity 6.03
- ADORA2B (adenosine A2b receptor): antagonist; biochemical pActivity 6.0; cellular pActivity 8.42
- ALDH1A1 (aldehyde dehydrogenase 1 family member A1): biochemical pActivity 4.7
- CASP7 (caspase 7): biochemical pActivity 4.8
- CYP1A2 (cytochrome P450 family 1 subfamily A member 2): biochemical pActivity 4.9
- GLD-1: biochemical pActivity 5.83
- HSD17B10 (hydroxysteroid 17-beta dehydrogenase 10): biochemical pActivity 5.2
- KDM4E (lysine demethylase 4E): biochemical pActivity 4.65
- PMP22 (peripheral myelin protein 22): biochemical pActivity 4.52
- TDP1 (tyrosyl-DNA phosphodiesterase 1): biochemical pActivity 5.0
